Organism: Homo sapiens
Source: ChEA3 tissue library, retina
Content: genes co-expressed with the factor in samples of this tissue

Co-expressed genes (300):
GPR50, SLC6A5, PHOX2A, THRB, HOXB1, EPHA7, RP11-290L1.6, DBX1, VXN, NTS, SIM1, HOXC4, SERPINI2, OR7L1P, DUXAP11, P2RX2, GLRA4, HMGN1P32, PRDM1, SERAC1, RP11-746M1.2, POU3F4, NPFFR2, OLIG1, IGFBPL1,
TMEM31, SH2D3C, GNG8, NXPH4, TRPC5, TNXA, AMBN, SSX19P, NEUROD6, CABP7, PCDHB16, PPP1R17, CHRNA5, RP11-88I21.1, PCDHB2, RP11-640I15.2, OLIG3, CIB4, ROBO2, NIFKP8, RP11-156J23.1, SSTR2, GRK3, ELOCP20, ACTRT2,
RP11-561C5.1, DUTP4, RP1-188K17.2, EIF2AK3, NKX6-1, CACNG6, RP1-73A14.2, RPL18P11, PCDHGB6, NPHS1, ZHX1, INSM1, PROKR1, AC090774.2, HOXB8, SYT4, INSYN2A, STRADB, RP11-344E13.1, MRPL50P1, RTL4, ACER2, RP11-78F17.3, TCAF1, GPR15,
ELAPOR2, SETD5, C1orf52, RP11-392A14.9, SPRY4, RBM22P1, TRBV4-3, CLXN, PRKCG, LYG1, MYO1H, AMBP, GFY, NTF3, TRHR, SIGLEC28P, RCOR2, OR9K1P, REM2, LDLRAD3, ZNF93, HMGN1P33, RP11-339B21.8, SUSD2, AF196972.4,
CHRNA1, SIRT1, GDPD1, EMX1, ADAMTS20, RP11-350D17.3, CH17-8C20.5, MST1L, CCDC183, RP11-363G10.3, DLL3, BMS1P13, IL18BP, UBE2V1P2, OR7E22P, SVBP, CERKL, LBX1, RP4-665N4.4, RHOXF1P2, OR4G1P, RP11-135M8__A.1, RP1-138B7.6, CHRNB4, BRD2,
H1-0, KRTAP4-1, TTC21A, FAM117B, KCNN3, TRAK2, ZNF669, KIF12, ZC3H12C, PCDHB9, SOX21, PLP1, SCARB2, CHODL, MRPS31P5, TFAMP1, WDR26, RP5-1136G2.1, GPBP1L1, RP11-380I10.2, ARL5B, ZNF354A, MYCL, GPR62, TMEM132E,
DPP3P2, EPC1, ARID3A, GPR84, MARK3, RNF214, MED17, KDM3A, FREM3, AL109927.1, CDK5R1, CH17-140K24.5, ZNF740, DEFT1P2, DNAJC19P4, KIRREL2, TP53INP1, PHF21B, JAM2, AF213884.1, TMEM132B, HIP1, PHF21A, EFCAB7, RP11-460N11.2,
RP4-595K12.2, RPL12P30, WBP11P1, TFDP2, FAM25G, TBX10, AP000889.2, PCDHA6, OLIG2, EIF3IP1, HOXA4, COG3, VHL, INTS8, FBXO11, FAM229A, GS1-304P7.2, AC018641.7, CCNT1, TAS2R39, FAM43A, RND2, RP11-83M16.3, DCTN4, RP11-1305N21.3,
OTOF, RP11-83M16.4, SLC16A9, LCA5, DUSP5, NRAS, AC105052.1, ZBTB18, NEK3, FOXA2, PRODH2, POM121L9P, LHX4, RSRC2, UBE2J1, GNAI3, CTB-113I20.1, FIGLA, TYW5, GALP, ZCCHC8, UBXN7, DPP10, USP6NL, TLR9,
PRPF38B, AP003385.2, SMAD1, RP11-848G14.2, DLL4, IFT57, MYCLP1, RP1-127B20.4, LEAP2, NHLH1, DCP1A, RSL24D1P5, CCT6A3P, MRLN, FBXO42, ZEB1, GS1-304P7.1, MYSM1, LRCH3, CCDC50, HMGN1P13, EMSY, MTRF1L, CFAP144, EEIG2,
MTMR6, PLEKHA1, RYBP, TLK1, SMIM22, SINHCAF, CRACD, CCNL1, SLC22A12, BTG2, GSTM5P1, ING3, CBFA2T3, RP11-206L10.2, SLC22A23, CD207, SYCP2L, RP11-536L3.4, FNBP4, AC007253.1, ZNF251, ZFR, TUT7, IFNL2, ABITRAM,
RP11-546B8.6, TSPAN18, VAX1, ZNF589, RP13-93L13.1, SNAPC3, KLF3, OR7E12P, GPC3, KCNH6, RP11-533K9.3, BTF3L4, GSE1, AC011933.2, ZBTB39, ARSF, PTPN12, BSDC1, MTF1, GPR33, RP11-474L11.3, ZFP37, INTS4, ZSCAN21, TH

Transcription factor: HOXA1 (homeobox A1)
